Gene set: intervertebral
Species: Homo sapiens
Database: Harmonizome dataset GeneRIF Biological Term Annotations
Set type: biological term
Association: gene-biological term associations from literature-supported statements describing functions of genes
Measurement: association by literature curation

Genes (91):
VDR, MIF, ANKH, SEMA3A, RUNX2, CAST, SIRT1, AQP3, MMP2, FAS, KIAA1217, HSPG2, CHI3L1, MMP28, CNMD, PTEN, PRKN, MMP9, IL6, SLC2A9, COL9A3, CAPN2, TNFRSF10A, VEGFA, THBS2,
TNFRSF10B, CASP3, SLC2A1, TNFRSF1A, COL11A1, CXCL12, MIR155, CHST3, CILP, HPSE2, NFKB1, TGFB1, IL1B, ADAM10, F2RL1, HTRA1, VCAN, NGF, NTRK2, FN1, ITGA5, MMP3, IL1R1, AQP1, MIR21,
ELN, AGER, AKT1, ACAN, HPSE, GDF5, PTN, UCHL1, COL9A2, CAPN1, KCNK2, FADD, MMP13, FBN1, FASLG, LEPR, CDH1, LEP, MAPK1, MMP10, DCC, BDNF, COL10A1, PTGS2, PECAM1,
CD74, TNFSF10, AQP2, HIF1A, IGF1, HSF1, CCN2, TP53, THSD1, IL10, BMP7, TIMP1, SLC2A3, NTN1, ADAMTS5, NTRK1
